# abnormal respiratory quotient

Organism: Mus musculus (genes given as human orthologs)
Source: Harmonizome dataset MPO Gene-Phenotype Associations
Set type: phenotype
Association: gene-phenotype associations from phenotyping studies of knockout mice
Measurement: association by various assays depending on phenotype

anomaly in the ratio of the volume of carbon dioxide released to oxygen consumed by a body tissue or an organism compared to controls (Mammalian Phenotype Ontology, MP_0004129)

Genes (97):
CPE, CAV1, PRKAR2B, CGAS, GHSR, LEPR, NAGA, SLC16A1, LPIN1, FHL1, INS, RAPGEF3, AGRP, MFSD2A, ACOT11, BRD2, LCLAT1, SPP1, TMEM68, ASNS, GHRL, DUSP1, CIDEC, CHRNA9, KDM3A,
FOXO1, BSPRY, UBE2B, AGPAT2, CTF1, PDYN, MYO7A, TLR4, PDE10A, MAPK8IP1, DLG4, NCOA3, FTO, GPR12, ABCA4, ANGPTL2, CUL7, TBC1D1, CRTC1, CES1, NFKB1, YDJC, BBS5, PASK, IL1R1,
BTK, ENTPD1, KDM8, CBLIF, C1QBP, FABP3, CDH23, SIK3, MC3R, SETMAR, FFAR4, CBL, RNF169, ADRB2, CISD2, NR2C2, TCF7, CEACAM1, ACACB, XPNPEP1, NPY6RP, EPM2A, KDM4C, SAP130, MINDY1,
KLF17, SIRT1, BRPF1, ARHGEF4, NIPSNAP1, CEP19, ACOT13, PRMT3, PPP5C, SRSF4, MCHR1, ZNF704, FGL1, UCP1, AGTR2, HADH, MARK4, CD28, PNPLA2, MAPK8, AKT1, BSX

Link: http://www.informatics.jax.org/searches/Phat.cgi?id=MP:0004129
